amine binding (GO:0043176)
Mus musculus, miEAA, GO Annotations indirect mature

microRNAs (5):
mmu-miR-122-5p, mmu-miR-129-5p, mmu-miR-133a-3p, mmu-miR-149-5p, mmu-miR-511-5p
